Organism: Homo sapiens
Source: Enrichr library Orphanet Augmented 2021
Set type: genes associated with a disease
Resource: http://www.orphadata.org/

Genes (101):
AHCY ALYREF ATAD3A AURKB BOP1 BUB1B CAD CBX2 CCNB1 CCNF CDC20 CDC25A CDC45 CDCA5 CDCA8 CDH24 CDT1 CENPA CENPO CEP131 CHAF1A CHTF18 DDX54 DNAAF5 EIF3B
EIF4G1 EIF5A ESPL1 FOXM1 GCN1 H2AX HASPIN HMGA1 HNRNPAB HNRNPL HROB ILF3 INCENP IPO4 IQGAP3 KHSRP KIF18B KIF20A KIF2C KIF4A KIFC1 LMNB2 LONP1 MCM2 MCM4
MCM7 MYBBP1A MYBL2 NCAPD2 NOC2L NT5DC2 PES1 PFAS PKMYT1 PLK1 POC1A POLD1 PPM1G PPP1R14B PRC1 PRMT1 PSMD3 PTBP1 PYCR1 RAD54L RANBP1 RECQL4 RUVBL2 SAE1 SAPCD2
SCRIB SMPD4 SPINDOC SSRP1 STIP1 TCF3 TEDC2 THOP1 TICRR TIMELESS TK1 TMEM201 TOMM40 TONSL TPX2 TRAIP TRIM28 TTLL12 TUBB U2AF2 UBE2S UHRF1 VARS1 WDR5 ZMYND19
ZWINT

Gene list: Progressive myoclonic epilepsy type 9 ORPHA:457265
